Organism: Caenorhabditis elegans
Source: WormBase development annotations

Genes expressed at this stage: WBPaper00040986 (56):
alr-1 ama-1 attf-4 C25D7.10 C50F7.5 cdc-5L ceh-16 ceh-21 ceh-41 ceh-43 ceh-6 cep-1 cnd-1 dhhc-10 die-1 dsl-1 egl-27 egl-5 elt-1 elt-6 eor-1 F21D5.9 fkh-4 gadr-1 ges-1
glp-1 lin-26 lin-39 lsy-27 mab-5 madf-10 mnm-2 moe-3 myrf-2 nfyb-1 nhr-171 nhr-23 nhr-25 nhr-49 nhr-68 nhr-69 pal-1 pgp-3 pha-4 R144.3 rad-54.L2 rbm-26 saeg-2 sdz-28 sup-37
swsn-7 tbx-8 tps-2 ttx-3 unc-130 zip-8

Life stage: 531 min post first-cleavage Ce
The time period encompassing the 531st minute post first cleavage at 20 Centigrade with respect to Sulston's lineage tree.
Identifier: WBls:0000642
Parent terms: is a occurrent; is a C. elegans life stage occurring during 3-fold embryo; part of 3-fold embryo Ce
